Relations of Homo sapiens ZNF143 in curated interaction databases, through Pathway Commons

ZNF143 interacts with APBA3 (IntAct) [PMID 26948053]; BAG1 (BioGRID) [PMID 33961781]; BAG2 (BioGRID) [PMID 33961781]; CHD8 (BioGRID) [PMID 17938208]; CUL3 (BioGRID) [PMID 35563538]; DIAPH1 (BioGRID) [PMID 35831314]; EAF1 (IntAct/BioGRID) [PMID 32296183]; ELF2 (IntAct/BioGRID) [PMID 35140242]; ENKD1 (IntAct/BioGRID) [PMID 32296183]; ERCC3 (IntAct/BioGRID) [PMID 28514442, 33961781]; EXOSC1 (IntAct/BioGRID) [PMID 32296183]; FAM90A1 (IntAct/BioGRID) [PMID 32296183]; FEV (IntAct/BioGRID) [PMID 35140242]; FHL2 (IntAct/BioGRID) [PMID 32296183, 33961781]; FOXQ1 (IntAct/BioGRID) [PMID 25609649]; GATAD1 (BioGRID) [PMID 26841866]; GFAP (BioGRID) [PMID 33961781]; HNRNPK (BioGRID) [PMID 35831314]; HSPA2 (BioGRID) [PMID 33961781]; IL16 (IntAct/BioGRID) [PMID 32296183]; ILF3 (BioGRID) [PMID 35831314]; IQUB (IntAct/BioGRID) [PMID 32296183]; KLF16 (IntAct/BioGRID) [PMID 35140242]; LIN54 (IntAct/BioGRID) [PMID 32296183]; LMO1 (IntAct/BioGRID) [PMID 32296183].
ZNF143 interacts with LMO3 (IntAct/BioGRID) [PMID 32296183]; MBNL1 (IntAct/BioGRID) [PMID 27173435]; NFIX (IntAct/BioGRID) [PMID 35140242]; NFYC (IntAct/BioGRID) [PMID 35140242]; NR3C1 (BioGRID) [PMID 31182584]; NUDT22 (IntAct/BioGRID) [PMID 32296183]; PHF12 (BioGRID) [PMID 26841866]; PLEKHA4 (BioGRID) [PMID 31091453]; POGZ (IntAct/BioGRID) [PMID 32296183]; POU5F1 (BioGRID) [PMID 18687992]; RBMS1 (IntAct/BioGRID) [PMID 27173435]; RBPJ (IntAct/BioGRID) [PMID 25609649]; RNF26 (IntAct/BioGRID) [PMID 26186194, 28514442, 33961781]; RNF4 (BioGRID) [PMID 29180619]; SMAD9 (IntAct/BioGRID) [PMID 27173435]; SMAP2 (IntAct/BioGRID) [PMID 27173435]; SNRPB (IntAct/BioGRID) [PMID 32296183]; SPANXN3 (IntAct/BioGRID) [PMID 32296183]; SUOX (IntAct/BioGRID) [PMID 32296183]; TAB2 (IntAct/BioGRID) [PMID 32296183]; TCAF1 (IntAct/BioGRID) [PMID 32296183]; TSC22D2 (BioGRID) [PMID 27337956]; UNC45A (BioGRID) [PMID 35831314]; YJU2 (IntAct/BioGRID) [PMID 32296183]; ZNF438 (IntAct/BioGRID) [PMID 32296183].
ZNF143 interacts with ZNF512B (IntAct/BioGRID) [PMID 32296183].
ZNF143 is in a complex with HCFC1 (CORUM) [PMID 26416877]; THAP11 (CORUM) [PMID 26416877].